Organism: Mus musculus
Source: Alliance of Genome Resources disease annotations
Evidence codes: IEA electronic annotation; TAS traceable author statement

Associated genes (1):
- Trp63 (transformation related protein 63): implicated via orthology, IEA based on TP63 (Hsa) | implicated, TAS (Trp63<tm1Cmis>) PMID:23108156

Disease: ankyloblepharon-ectodermal defects-cleft lip/palate syndrome
An ectodermal dysplasia that is characterized by ankyloblepharon filiforme adnatum and cleft lip and palate, and that has material basis in heterozygous mutation in the tumor protein p63 (TP63) gene on chromosome 3q27.
Identifier: DOID:0090119
Synonyms: AEC syndrome; ANKYLOBLEPHARON-ECTODERMAL DEFECTS-CLEFT LIP/PALATE; Ankyloblepharon-Ectodermal Defects-Cleft Lip and Palate Syndrome; Ankyloblepharon-Ectodermal Defects-Cleft Lip-Cleft Palate; Hay-Wells syndrome; Hay-Wells syndrome dominant form
Parent terms: is a autosomal dominant disease; is a ectodermal dysplasia; is a cleft palate; is a Eye Abnormalities; is a cleft lip
